# PD081562

Organism: Homo sapiens
Source: Probes & Drugs

Targets (8):
- ABL1 (ABL proto-oncogene 1, non-receptor tyrosine kinase): biochemical pActivity 6.43
- ALK (ALK receptor tyrosine kinase): biochemical pActivity 8.82
- FGFR2 (fibroblast growth factor receptor 2): biochemical pActivity 6.44
- IGF1R (insulin like growth factor 1 receptor): biochemical pActivity 6.0
- INSR (insulin receptor): biochemical pActivity 6.51
- KDR (kinase insert domain receptor): biochemical pActivity 7.0
- MET (MET proto-oncogene, receptor tyrosine kinase): biochemical pActivity 5.14
- SRC (SRC proto-oncogene, non-receptor tyrosine kinase): biochemical pActivity 6.6
